Organism: Rattus norvegicus
Source: miEAA, GO Annotations indirect mature

microRNAs (2):
rno-miR-1-3p, rno-miR-9a-3p

microRNA set: negative regulation of wound healing (GO:0061045)
